# MCM core complex

Organism: Aspergillus nidulans FGSC A4
Source: Gene Ontology annotations
Aspect: cellular component
Evidence codes: IEA electronic annotation

A protein complex that contains Mcm4, Mcm6, and Mcm7 proteins, and possesses DNA helicase activity. In the heterohexameric MCM complex, the Mcm4/6/7 proteins form a stable core, and Mcm2, Mcm3, and Mcm5 are more peripherally associated.

Genes annotated directly (3):
- ANIA_00228 (MCM DNA helicase complex subunit MCM6): part of, IEA
- ANIA_05992 (mini-chromosome maintenance complex protein 7): part of, IEA
- ANIA_06070 (MCM DNA helicase complex subunit MCM4): part of, IEA

Identifier: GO:0097373
Synonyms: MCM4/6/7 complex
Parent terms: is a protein-containing complex
